Organism: Candida parapsilosis CDC317
Source: Gene Ontology annotations
Aspect: cellular component
Evidence codes: IEA electronic annotation

Genes annotated directly: part of, IEA (4):
CPAR2_106150, CPAR2_200450, CPAR2_103430, CPAR2_210640

GO term: TRAPP complex
A large complex that acts as a tethering factor involved in transporting vesicles from the ER through the Golgi to the plasma membrane. A TRAPP (transport protein particle) complex has a core set of proteins which are joined by specific subunits depending on the cellular component where a given TRAPP complex is active.
Identifier: GO:0030008
Synonyms: transport protein particle; transport protein particle complex
Parent terms: is a vesicle tethering complex; is a intracellular protein-containing complex
